# PD226831

Organism: Homo sapiens
Source: Probes & Drugs

Targets (7):
- CYP2C9 (cytochrome P450 family 2 subfamily C member 9): biochemical pActivity 5.0
- CYP2C19 (cytochrome P450 family 2 subfamily C member 19): biochemical pActivity 5.2
- CYP3A4 (cytochrome P450 family 3 subfamily A member 4): biochemical pActivity 4.8
- CYP1A2 (cytochrome P450 family 1 subfamily A member 2): biochemical pActivity 5.7
- RORC (RAR related orphan receptor C): biochemical pActivity 4.85
- CYP2D6 (cytochrome P450 family 2 subfamily D member 6 (gene/pseudogene)): biochemical pActivity 4.9
- MAPT (microtubule associated protein tau): biochemical pActivity 4.7
